Organism: Homo sapiens
Source: miEAA, GO Annotations indirect mature

microRNAs (692):
hsa-let-7a-5p, hsa-let-7b-5p, hsa-let-7c-3p, hsa-let-7c-5p, hsa-let-7d-5p, hsa-let-7e-5p, hsa-let-7f-5p, hsa-let-7g-5p, hsa-let-7i-5p, hsa-miR-1-3p, hsa-miR-1-5p, hsa-miR-103a-3p, hsa-miR-103b, hsa-miR-107, hsa-miR-10a-5p, hsa-miR-1183, hsa-miR-1184, hsa-miR-1205, hsa-miR-1207-5p, hsa-miR-122-5p, hsa-miR-1236-3p, hsa-miR-124-3p, hsa-miR-1249-5p, hsa-miR-1252-5p, hsa-miR-1253,
hsa-miR-125b-5p, hsa-miR-1260b, hsa-miR-1264, hsa-miR-1266-5p, hsa-miR-127-5p, hsa-miR-1271-5p, hsa-miR-1273h-5p, hsa-miR-1275, hsa-miR-1276, hsa-miR-1277-5p, hsa-miR-1278, hsa-miR-1281, hsa-miR-1284, hsa-miR-1285-3p, hsa-miR-1287-5p, hsa-miR-129-5p, hsa-miR-1290, hsa-miR-1292-5p, hsa-miR-1293, hsa-miR-1294, hsa-miR-1295a, hsa-miR-1296-3p, hsa-miR-1297, hsa-miR-1301-3p, hsa-miR-1304-3p,
hsa-miR-130b-3p, hsa-miR-1321, hsa-miR-1323, hsa-miR-133a-3p, hsa-miR-133b, hsa-miR-134-5p, hsa-miR-1343-3p, hsa-miR-1343-5p, hsa-miR-136-5p, hsa-miR-138-5p, hsa-miR-139-3p, hsa-miR-142-3p, hsa-miR-143-3p, hsa-miR-145-5p, hsa-miR-146a-5p, hsa-miR-146b-5p, hsa-miR-148a-3p, hsa-miR-148b-3p, hsa-miR-149-3p, hsa-miR-150-5p, hsa-miR-151a-3p, hsa-miR-151a-5p, hsa-miR-151b, hsa-miR-152-3p, hsa-miR-153-5p,
hsa-miR-155-3p, hsa-miR-155-5p, hsa-miR-15a-5p, hsa-miR-15b-5p, hsa-miR-16-1-3p, hsa-miR-16-5p, hsa-miR-17-3p, hsa-miR-181a-5p, hsa-miR-181b-5p, hsa-miR-181d-3p, hsa-miR-182-5p, hsa-miR-1827, hsa-miR-186-3p, hsa-miR-186-5p, hsa-miR-187-5p, hsa-miR-18a-3p, hsa-miR-18a-5p, hsa-miR-18b-5p, hsa-miR-1909-3p, hsa-miR-190a-3p, hsa-miR-1914-3p, hsa-miR-192-5p, hsa-miR-193a-3p, hsa-miR-193b-3p, hsa-miR-195-5p,
hsa-miR-197-3p, hsa-miR-1972, hsa-miR-1976, hsa-miR-199a-3p, hsa-miR-199a-5p, hsa-miR-19a-3p, hsa-miR-19b-3p, hsa-miR-202-5p, hsa-miR-203a-3p, hsa-miR-204-5p, hsa-miR-205-5p, hsa-miR-2052, hsa-miR-20a-5p, hsa-miR-21-5p, hsa-miR-2113, hsa-miR-2114-3p, hsa-miR-212-5p, hsa-miR-214-3p, hsa-miR-215-5p, hsa-miR-217-5p, hsa-miR-22-3p, hsa-miR-221-3p, hsa-miR-222-3p, hsa-miR-223-5p, hsa-miR-224-3p,
hsa-miR-2277-3p, hsa-miR-23a-5p, hsa-miR-23b-5p, hsa-miR-24-3p, hsa-miR-2467-3p, hsa-miR-25-3p, hsa-miR-26a-1-3p, hsa-miR-26a-2-3p, hsa-miR-26a-5p, hsa-miR-26b-5p, hsa-miR-27a-3p, hsa-miR-2861, hsa-miR-298, hsa-miR-29b-2-5p, hsa-miR-29c-3p, hsa-miR-301a-3p, hsa-miR-302a-3p, hsa-miR-302a-5p, hsa-miR-302b-3p, hsa-miR-302c-3p, hsa-miR-302d-3p, hsa-miR-302e, hsa-miR-3065-3p, hsa-miR-30a-3p, hsa-miR-30a-5p,
hsa-miR-30b-3p, hsa-miR-30c-1-3p, hsa-miR-30c-5p, hsa-miR-31-5p, hsa-miR-3127-3p, hsa-miR-3135b, hsa-miR-3136-5p, hsa-miR-3148, hsa-miR-3150a-3p, hsa-miR-3150a-5p, hsa-miR-3150b-3p, hsa-miR-3150b-5p, hsa-miR-3151-5p, hsa-miR-3154, hsa-miR-3157-5p, hsa-miR-3158-5p, hsa-miR-3159, hsa-miR-3160-3p, hsa-miR-3165, hsa-miR-3167, hsa-miR-3173-3p, hsa-miR-3174, hsa-miR-3175, hsa-miR-3178, hsa-miR-3180,
hsa-miR-3180-3p, hsa-miR-3184-3p, hsa-miR-3187-5p, hsa-miR-3190-5p, hsa-miR-3192-5p, hsa-miR-3196, hsa-miR-32-5p, hsa-miR-320a-3p, hsa-miR-320b, hsa-miR-320c, hsa-miR-320d, hsa-miR-323a-5p, hsa-miR-324-5p, hsa-miR-326, hsa-miR-328-5p, hsa-miR-329-3p, hsa-miR-329-5p, hsa-miR-330-5p, hsa-miR-331-3p, hsa-miR-335-5p, hsa-miR-337-3p, hsa-miR-33b-3p, hsa-miR-340-5p, hsa-miR-342-3p, hsa-miR-34a-5p,
hsa-miR-34b-3p, hsa-miR-34c-3p, hsa-miR-34c-5p, hsa-miR-3529-3p, hsa-miR-3605-3p, hsa-miR-3611, hsa-miR-3612, hsa-miR-3613-3p, hsa-miR-3616-5p, hsa-miR-3619-3p, hsa-miR-362-3p, hsa-miR-3620-3p, hsa-miR-363-3p, hsa-miR-363-5p, hsa-miR-3646, hsa-miR-3659, hsa-miR-365a-3p, hsa-miR-365b-3p, hsa-miR-3662, hsa-miR-3664-3p, hsa-miR-3664-5p, hsa-miR-3667-3p, hsa-miR-367-3p, hsa-miR-3675-3p, hsa-miR-3678-3p,
hsa-miR-3680-3p, hsa-miR-3685, hsa-miR-3689a-3p, hsa-miR-3689b-3p, hsa-miR-3689c, hsa-miR-3689d, hsa-miR-3691-5p, hsa-miR-371a-3p, hsa-miR-371a-5p, hsa-miR-371b-3p, hsa-miR-372-3p, hsa-miR-373-3p, hsa-miR-374a-5p, hsa-miR-374b-3p, hsa-miR-374b-5p, hsa-miR-375-3p, hsa-miR-376a-5p, hsa-miR-376b-5p, hsa-miR-376c-5p, hsa-miR-377-5p, hsa-miR-378a-3p, hsa-miR-378g, hsa-miR-382-3p, hsa-miR-383-3p, hsa-miR-3911,
hsa-miR-3919, hsa-miR-3922-5p, hsa-miR-3926, hsa-miR-3927-3p, hsa-miR-3929, hsa-miR-3936, hsa-miR-3978, hsa-miR-412-3p, hsa-miR-412-5p, hsa-miR-423-3p, hsa-miR-424-5p, hsa-miR-425-3p, hsa-miR-4252, hsa-miR-4254, hsa-miR-4257, hsa-miR-4258, hsa-miR-4264, hsa-miR-4270, hsa-miR-4272, hsa-miR-4279, hsa-miR-4284, hsa-miR-4286, hsa-miR-4290, hsa-miR-4291, hsa-miR-4308,
hsa-miR-4311, hsa-miR-4316, hsa-miR-432-5p, hsa-miR-4328, hsa-miR-4422, hsa-miR-4429, hsa-miR-4433a-3p, hsa-miR-4433b-3p, hsa-miR-4434, hsa-miR-4439, hsa-miR-4441, hsa-miR-4443, hsa-miR-4446-3p, hsa-miR-4447, hsa-miR-4451, hsa-miR-4455, hsa-miR-4458, hsa-miR-4465, hsa-miR-4472, hsa-miR-4475, hsa-miR-4477a, hsa-miR-4478, hsa-miR-4481, hsa-miR-4483, hsa-miR-4486,
hsa-miR-4487, hsa-miR-4492, hsa-miR-4496, hsa-miR-4498, hsa-miR-449a, hsa-miR-449b-5p, hsa-miR-4500, hsa-miR-4505, hsa-miR-450b-5p, hsa-miR-4516, hsa-miR-4518, hsa-miR-451b, hsa-miR-4520-2-3p, hsa-miR-4523, hsa-miR-4524a-5p, hsa-miR-4524b-5p, hsa-miR-4525, hsa-miR-4528, hsa-miR-4529-3p, hsa-miR-4533, hsa-miR-4535, hsa-miR-4537, hsa-miR-455-3p, hsa-miR-4635, hsa-miR-4639-5p,
hsa-miR-4643, hsa-miR-4650-5p, hsa-miR-4651, hsa-miR-4652-3p, hsa-miR-4658, hsa-miR-4659a-3p, hsa-miR-4659b-3p, hsa-miR-4665-5p, hsa-miR-4666a-5p, hsa-miR-4668-3p, hsa-miR-4668-5p, hsa-miR-4672, hsa-miR-4684-5p, hsa-miR-4688, hsa-miR-4691-3p, hsa-miR-4691-5p, hsa-miR-4693-3p, hsa-miR-4696, hsa-miR-4698, hsa-miR-4705, hsa-miR-4706, hsa-miR-4709-3p, hsa-miR-4710, hsa-miR-4714-3p, hsa-miR-4714-5p,
hsa-miR-4717-3p, hsa-miR-4717-5p, hsa-miR-4722-3p, hsa-miR-4722-5p, hsa-miR-4723-5p, hsa-miR-4728-5p, hsa-miR-4735-3p, hsa-miR-4739, hsa-miR-4745-5p, hsa-miR-4747-5p, hsa-miR-4749-5p, hsa-miR-4750-3p, hsa-miR-4752, hsa-miR-4755-3p, hsa-miR-4756-5p, hsa-miR-4763-3p, hsa-miR-4768-3p, hsa-miR-4768-5p, hsa-miR-4772-5p, hsa-miR-4776-5p, hsa-miR-4778-3p, hsa-miR-4779, hsa-miR-4784, hsa-miR-4789-5p, hsa-miR-4793-3p,
hsa-miR-4795-5p, hsa-miR-4797-3p, hsa-miR-4799-5p, hsa-miR-483-3p, hsa-miR-484, hsa-miR-485-3p, hsa-miR-485-5p, hsa-miR-486-3p, hsa-miR-487b-5p, hsa-miR-488-3p, hsa-miR-490-3p, hsa-miR-491-5p, hsa-miR-493-3p, hsa-miR-493-5p, hsa-miR-495-5p, hsa-miR-496, hsa-miR-497-5p, hsa-miR-5000-5p, hsa-miR-5001-5p, hsa-miR-5003-5p, hsa-miR-5009-5p, hsa-miR-5010-5p, hsa-miR-5011-5p, hsa-miR-503-5p, hsa-miR-504-5p,
hsa-miR-505-3p, hsa-miR-506-3p, hsa-miR-507, hsa-miR-508-5p, hsa-miR-5087, hsa-miR-5088-3p, hsa-miR-510-3p, hsa-miR-514a-5p, hsa-miR-515-3p, hsa-miR-5186, hsa-miR-5187-5p, hsa-miR-5189-5p, hsa-miR-518a-5p, hsa-miR-5190, hsa-miR-5192, hsa-miR-5193, hsa-miR-5194, hsa-miR-5195-5p, hsa-miR-5196-5p, hsa-miR-5197-5p, hsa-miR-519d-5p, hsa-miR-519e-3p, hsa-miR-520a-3p, hsa-miR-520b-3p, hsa-miR-520c-3p,
hsa-miR-520d-3p, hsa-miR-520e-3p, hsa-miR-520g-3p, hsa-miR-520h, hsa-miR-522-3p, hsa-miR-523-3p, hsa-miR-527, hsa-miR-539-3p, hsa-miR-543, hsa-miR-544a, hsa-miR-545-3p, hsa-miR-548a-3p, hsa-miR-548a-5p, hsa-miR-548aa, hsa-miR-548ab, hsa-miR-548ac, hsa-miR-548ad-5p, hsa-miR-548ae-3p, hsa-miR-548ae-5p, hsa-miR-548ah-3p, hsa-miR-548aj-3p, hsa-miR-548ak, hsa-miR-548am-3p, hsa-miR-548am-5p, hsa-miR-548ap-3p,
hsa-miR-548ap-5p, hsa-miR-548aq-3p, hsa-miR-548aq-5p, hsa-miR-548ar-3p, hsa-miR-548ar-5p, hsa-miR-548as-5p, hsa-miR-548au-3p, hsa-miR-548au-5p, hsa-miR-548ay-5p, hsa-miR-548az-3p, hsa-miR-548b-5p, hsa-miR-548bb-3p, hsa-miR-548bb-5p, hsa-miR-548c-3p, hsa-miR-548c-5p, hsa-miR-548d-3p, hsa-miR-548d-5p, hsa-miR-548e-3p, hsa-miR-548e-5p, hsa-miR-548f-3p, hsa-miR-548h-3p, hsa-miR-548h-5p, hsa-miR-548i, hsa-miR-548j-3p, hsa-miR-548j-5p,
hsa-miR-548o-3p, hsa-miR-548o-5p, hsa-miR-548s, hsa-miR-548t-3p, hsa-miR-548v, hsa-miR-548w, hsa-miR-548x-3p, hsa-miR-548y, hsa-miR-548z, hsa-miR-551b-5p, hsa-miR-552-5p, hsa-miR-557, hsa-miR-5571-5p, hsa-miR-5579-5p, hsa-miR-558, hsa-miR-5580-5p, hsa-miR-5582-3p, hsa-miR-5582-5p, hsa-miR-5586-3p, hsa-miR-5589-3p, hsa-miR-559, hsa-miR-5681b, hsa-miR-5692a, hsa-miR-5693, hsa-miR-5696,
hsa-miR-5697, hsa-miR-5698, hsa-miR-5703, hsa-miR-573, hsa-miR-574-5p, hsa-miR-5787, hsa-miR-579-3p, hsa-miR-580-3p, hsa-miR-583, hsa-miR-589-5p, hsa-miR-605-3p, hsa-miR-605-5p, hsa-miR-608, hsa-miR-6080, hsa-miR-6081, hsa-miR-6086, hsa-miR-609, hsa-miR-6090, hsa-miR-612, hsa-miR-6124, hsa-miR-6132, hsa-miR-6134, hsa-miR-615-3p, hsa-miR-6165, hsa-miR-622,
hsa-miR-625-5p, hsa-miR-637, hsa-miR-642a-5p, hsa-miR-646, hsa-miR-6499-3p, hsa-miR-6499-5p, hsa-miR-650, hsa-miR-6504-3p, hsa-miR-6512-3p, hsa-miR-6512-5p, hsa-miR-6515-3p, hsa-miR-6516-5p, hsa-miR-652-3p, hsa-miR-653-3p, hsa-miR-655-5p, hsa-miR-660-3p, hsa-miR-664b-3p, hsa-miR-6720-5p, hsa-miR-6721-5p, hsa-miR-6722-3p, hsa-miR-6727-3p, hsa-miR-6731-5p, hsa-miR-6732-3p, hsa-miR-6732-5p, hsa-miR-6734-3p,
hsa-miR-6736-3p, hsa-miR-6738-3p, hsa-miR-6738-5p, hsa-miR-6741-5p, hsa-miR-6742-3p, hsa-miR-6742-5p, hsa-miR-6743-5p, hsa-miR-6744-5p, hsa-miR-6745, hsa-miR-6749-3p, hsa-miR-6752-5p, hsa-miR-6754-3p, hsa-miR-6754-5p, hsa-miR-6756-3p, hsa-miR-6756-5p, hsa-miR-6757-5p, hsa-miR-6763-5p, hsa-miR-6766-5p, hsa-miR-6768-5p, hsa-miR-6770-5p, hsa-miR-6771-3p, hsa-miR-6772-3p, hsa-miR-6772-5p, hsa-miR-6778-3p, hsa-miR-6779-5p,
hsa-miR-6780a-5p, hsa-miR-6782-5p, hsa-miR-6783-3p, hsa-miR-6785-5p, hsa-miR-6787-3p, hsa-miR-6790-5p, hsa-miR-6791-3p, hsa-miR-6792-3p, hsa-miR-6795-5p, hsa-miR-6796-5p, hsa-miR-6797-5p, hsa-miR-6799-5p, hsa-miR-6804-5p, hsa-miR-6807-3p, hsa-miR-6808-5p, hsa-miR-6809-3p, hsa-miR-6809-5p, hsa-miR-6816-5p, hsa-miR-6819-3p, hsa-miR-6823-3p, hsa-miR-6823-5p, hsa-miR-6825-5p, hsa-miR-6828-5p, hsa-miR-6829-3p, hsa-miR-6831-5p,
hsa-miR-6833-3p, hsa-miR-6835-3p, hsa-miR-6836-5p, hsa-miR-6837-3p, hsa-miR-6838-5p, hsa-miR-6842-5p, hsa-miR-6845-3p, hsa-miR-6846-3p, hsa-miR-6847-5p, hsa-miR-6849-3p, hsa-miR-6851-5p, hsa-miR-6852-5p, hsa-miR-6853-3p, hsa-miR-6854-5p, hsa-miR-6859-3p, hsa-miR-6860, hsa-miR-6867-5p, hsa-miR-6870-5p, hsa-miR-6873-3p, hsa-miR-6875-3p, hsa-miR-6877-3p, hsa-miR-6880-5p, hsa-miR-6882-5p, hsa-miR-6883-3p, hsa-miR-6883-5p,
hsa-miR-6885-5p, hsa-miR-6886-3p, hsa-miR-6887-5p, hsa-miR-6890-3p, hsa-miR-6891-5p, hsa-miR-6892-5p, hsa-miR-6893-5p, hsa-miR-6895-3p, hsa-miR-7-5p, hsa-miR-7106-3p, hsa-miR-7106-5p, hsa-miR-7108-3p, hsa-miR-7109-3p, hsa-miR-7109-5p, hsa-miR-7110-5p, hsa-miR-7111-5p, hsa-miR-7150, hsa-miR-7151-3p, hsa-miR-7153-5p, hsa-miR-7160-5p, hsa-miR-7162-3p, hsa-miR-744-5p, hsa-miR-7515, hsa-miR-760, hsa-miR-762,
hsa-miR-765, hsa-miR-766-3p, hsa-miR-769-3p, hsa-miR-7703, hsa-miR-7706, hsa-miR-7847-3p, hsa-miR-7848-3p, hsa-miR-7850-5p, hsa-miR-7851-3p, hsa-miR-7854-3p, hsa-miR-7856-5p, hsa-miR-8055, hsa-miR-8056, hsa-miR-8058, hsa-miR-8063, hsa-miR-8064, hsa-miR-8071, hsa-miR-8085, hsa-miR-8485, hsa-miR-875-3p, hsa-miR-876-5p, hsa-miR-877-3p, hsa-miR-885-3p, hsa-miR-885-5p, hsa-miR-889-3p,
hsa-miR-892a, hsa-miR-9-3p, hsa-miR-9-5p, hsa-miR-92a-2-5p, hsa-miR-92a-3p, hsa-miR-92b-3p, hsa-miR-93-5p, hsa-miR-937-5p, hsa-miR-938, hsa-miR-939-3p, hsa-miR-939-5p, hsa-miR-940, hsa-miR-942-5p, hsa-miR-943, hsa-miR-9500, hsa-miR-96-5p, hsa-miR-98-5p

microRNA set: intermediate filament cytoskeleton (GO:0045111)
